# IRF3 (interferon regulatory factor 3)

Organism: Homo sapiens
Source: ChEA3 tissue library, osteoblast
Content: genes co-expressed with the factor in samples of this tissue

Co-expressed genes (300):
FDXR, RPUSD3, RPS15, PIN1, POLR2H, RPS16, TUSC2, VAMP5, SLC15A3, WDR83, COQ4, PHPT1, RPL13, PHYHD1, UBXN1, RPL23AP42, TMEM219, RND2, NOL12, POLR2J4, ISG15, GPS2, RPLP1, PLAAT4, GAMT,
PFDN5, PNKD, PHKG2, PSMB9, CDKN2A, UBALD2, TP53I3, ZNF581, PSME2, EIF3G, APOC1, RPL36, LYRM4, CMBL, PSMB8, RPLP2, SCAND1, PTOV1, FAAP20, IFI27, RPL13A, DDB2, IRF7, POLR2L, UCKL1,
RHOD, COX5B, STARD10, AC010970.2, NUDT5, AIP, NDUFA3, AURKAIP1, ISG20, SDR39U1, BAD, MRPL41, TRIM69, RPL18A, RPL21, H1-0, COX4I1, NECAB3, RPL29, RNASEH2C, U2AF1, RPL37A, CYBA, ATP5F1D, RPL15,
OAZ2, ASRGL1, ATP5MC2, NDRG2, RPS19, RPS28, UQCC2, SPRYD4, IFI35, DEFA1, FLT3LG, COX8A, VNN2, RPS11, NAT14, LIN37, MYL6B, EMC9, C1orf35, CCDC85B, GFER, CHEK2, COMMD4, DUT, THOC6,
USE1, TM7SF2, SURF1, RPS29, ACOT8, RPL12, ECI1, TAF7L, POLR2F, ZNF219, SCNM1, CUTA, ARL6IP4, MRPS24, NDUFS7, NDUFS8, BCAS4, NTHL1, TRAPPC5, COQ6, EEF1D, HIGD2A, CUEDC2, MRPL16, MCRIP2,
CEACAM1, NCBP2AS2, SNRPD2, FAM241B, PSMB10, MTX1, MACROD1, AFMID, NUBP2, OASL, STRA13, GPX1, RPS9, SLC68A1, RPS18, FUZ, ELOB, PRKAB1, ATP5MG, PSMB3, NOP53, TMEM106C, ILKAP, ATP5MC1, TMEM160,
SAP18, SLX1A, HSCB, LCE1B, RPS13, COX5A, ETFB, NTPCR, BAG1, GEMIN6, SAC3D1, ZNF707, NAXE, PSMB6, HAUS7, OTP, CCL5, MRPS26, PRR13, MVB12A, MZT2A, DHRS1, RPL38, RPP25L, PIH1D1,
MOB2, DEF8, MRPL52, PGP, NOSIP, RPL8, MED28, RPL35A, RPS2, CNFN, MRPL12, FBL, MRPL2, RPL36A, FAU, ZMAT5, RPS10, PAXX, PHF19, NDUFAF3, RASSF7, PQBP1, HINT2, GALK1, RPS14,
PAM16, SLC50A1, ELP5, PTTG1, MZT2B, KHDC1, ATP5MF, DGCR6L, DCXR, STK16, OCEL1, KPTN, CIAO2A, SNRNP35, COMMD1, MRPS34, RPS3, FBXL15, RPL27A, VRK3, UQCRQ, H2AJ, GPX1P1, MRPL22, AC012314.1,
AC012314.2, AC012314.3, AC012314.4, AC012314.5, AC012314.6, ENHO, MFSD2B, RPS26, MRPS11, H2AC25, TMEM216, TPT1, ALKBH6, BABAM1, NDUFA13, RPL28, SIVA1, COX6B2, TCEA2, ERVK3-1, PABPN1, RPSA, NAA38, RPL9, SELENOO,
NDUFB11, UQCRFS1P1, LAS1L, ZNF428, CENPM, COX6A1, ZNF511, OXLD1, ZNF205, PDCD6, MIF, DNPH1, PLSCR1, RPL24, CCDC63, TSR2, MRPL48, FMC1, MRPL28, CHMP5, ARL2, UBE2S, UBL5, PDE6G, RPL34,
UQCC3, COA5, B9D1, RGS14, RPS21, TECR, APOBEC3G, MPND, HSD17B7P2, MRPL46, HTRA2, TRMT112, SMIM26, COPS5, RAB5IF, TSLIG3C, CHCHD2, RUNDC3A, LLGL2, RP11-465B22.3, RPL19, EXOSC5, MRPL11, MRPL43, METTL26
